# Abnormal Malleus Morphology MP:0000029

Organism: Mus musculus
Source: Enrichr library MGI Mammalian Phenotype Level 4 2024
Set type: genes associated with a phenotype
Resource: http://www.informatics.jax.org/

Genes (26):
- Chd7 (chromodomain helicase DNA binding protein 7)
- Dlx5 (distal-less homeobox 5)
- Ednra (endothelin receptor type A)
- Emx2 (empty spiracles homeobox 2)
- Fgfr1 (fibroblast growth factor receptor 1)
- Fgfr3 (fibroblast growth factor receptor 3)
- Foxc2 (forkhead box C2)
- Gas1 (growth arrest specific 1)
- Gata3 (GATA binding protein 3)
- Gdf6 (growth differentiation factor 6)
- Gsc (goosecoid homeobox)
- Hoxa2 (homeobox A2)
- Isl1 (ISL1 transcription factor, LIM/homeodomain)
- Kl (klotho)
- Tbx1 (T-box 1)
- Nkx3-2 (NK3 homeobox 2)
- Nog (noggin)
- Otx2 (orthodenticle homeobox 2)
- Pbx1 (pre B cell leukemia homeobox 1)
- Prrx1 (paired related homeobox 1)
- Ror2 (receptor tyrosine kinase-like orphan receptor 2)
- Scube3 (signal peptide, CUB domain, EGF-like 3)
- Six1 (sine oculis-related homeobox 1)
- Tfap2a (transcription factor AP-2, alpha)
- Tnfrsf11b (tumor necrosis factor receptor superfamily, member 11b (osteoprotegerin))
- Tshz1 (teashirt zinc finger family member 1)
